Organism: Mus musculus
Source: MSigDB 2026.2.Mm, GO biological process

Members (18):
- Hnf4a (hepatic nuclear factor 4, alpha)
- Podxl (podocalyxin-like)
- Stx2 (syntaxin 2)
- Mamdc4 (MAM domain containing 4)
- Rap2a (RAS related protein 2a)
- Stk26 (serine/threonine kinase 26)
- Atp8b1 (ATPase, class I, type 8B, member 1)
- Rapgef2 (Rap guanine nucleotide exchange factor (GEF) 2)
- Myo1a (myosin IA)
- Rap1gap (Rap1 GTPase-activating protein)
- Tnik (TRAF2 and NCK interacting kinase)
- Rapgef6 (Rap guanine nucleotide exchange factor (GEF) 6)
- Fscn1 (fascin actin-bundling protein 1)
- Ezr (ezrin)
- Espn (espin)
- Prl2c2 (prolactin family 2, subfamily c, member 2)
- Nherf1 (NHERF family PDZ scaffold protein 1)
- Rdx (radixin)

Gene set: GOBP_MICROVILLUS_ASSEMBLY
microvillus assembly
Exact source: GO:0030033
